GO term: olefinic compound metabolic process
Species: Gallus gallus
Database: Gene Ontology annotations
Description: The chemical reactions and pathways involving an olefinic compound, any compound which contains a carbon-carbon double bond (aka C=C).
Identifier: GO:0120254
Synonyms: alkene substituted compound metabolic process; alkene substituted compound metabolism
Parent terms: is a metabolic process
Child terms with annotated genes: arachidonate metabolic process (19); aldosterone metabolic process (2); cortisol metabolic process (7); progesterone metabolic process (5); retinol metabolic process (25); retinal metabolic process (7); olefinic compound biosynthetic process (5); olefinic compound catabolic process (1); olefin metabolic process (1)
Aspect: biological process
Evidence codes: IEA electronic annotation

Genes annotated directly (1):
- RPE65 (RPE65, retinoid isomerohydrolase): involved in, IEA

Further genes annotated to more specific terms (60):
- A0A8V0ZWZ7
- ABCA4 (ATP binding cassette subfamily A member 4)
- ACCSL (1-aminocyclopropane-1-carboxylate synthase homolog (inactive) like)
- ADH1C (alcohol dehydrogenase 1C (class I), gamma polypeptide)
- ADH6 (alcohol dehydrogenase 6 (class V))
- ALDH1A1 (aldehyde dehydrogenase 1 family member A1)
- ALDH1A2 (aldehyde dehydrogenase 1 family member A2)
- ALDH1A3 (aldehyde dehydrogenase 1 family member A3)
- ALOX15B (arachidonate 15-lipoxygenase, type B)
- ALOX5 (arachidonate 5-lipoxygenase)
- BCO1 (beta-carotene oxygenase 1)
- BCO2 (beta-carotene oxygenase 2)
- CACNA1H (calcium voltage-gated channel subunit alpha1 H)
- CEL (carboxyl ester lipase)
- CYP11A1 (cytochrome P450 family 11 subfamily A member 1)
- CYP17A1 (cytochrome P450 family 17 subfamily A member 1)
- CYP1A1 (cytochrome P450, family 1, subfamily A, polypeptide 1)
- CYP1A2 (cytochrome P450, family 1, subfamily A, polypeptide 2)
- CYP1B1 (cytochrome P450 family 1 subfamily B member 1)
- CYP21A1 (cytochrome P450 family 21 subfamily A member 2)
- CYP24A1 (cytochrome P450 family 24 subfamily A member 1)
- CYP27A1 (cytochrome P450 family 27 subfamily A member 1)
- CYP27C1 (cytochrome P450 family 27 subfamily C member 1)
- CYP2C18 (cytochrome P450 family 2 subfamily C member 18)
- CYP2C18L (cytochrome P450 2C18 like)
- CYP2C23a (cytochrome P450, family 2, subfamily C, polypeptide 23a)
- CYP2C23b (cytochrome P450 family 2 subfamily C member 23b)
- CYP2U1 (cytochrome P450 family 2 subfamily U member 1)
- CYP46A1 (cytochrome P450 family 46 subfamily A member 1)
- DAGLA (diacylglycerol lipase alpha)
- DAGLB (diacylglycerol lipase beta)
- DGAT2 (diacylglycerol O-acyltransferase 2)
- DHRS3 (dehydrogenase/reductase 3)
- DHRS7 (dehydrogenase/reductase 7)
- EDNRB (endothelin receptor type B)
- EPHX1L (epoxide hydrolase 1 like)
- EPHX2 (epoxide hydrolase 2)
- GPX1 (glutathione peroxidase 1)
- GPX4 (glutathione peroxidase 4)
- LOC100859726 (retinol dehydrogenase 7-like)
- LOC121106449 (dehydrogenase/reductase SDR family member 9-like)
- LRAT (lecithin retinol acyltransferase (phosphatidylcholine--retinol O-acyltransferase))
- MGLL (monoglyceride lipase)
- PLA2G4A (phospholipase A2 group IVA)
- PLB1 (phospholipase B1)
- PNPLA4 (patatin like phospholipase domain containing 4)
- PTGES2 (prostaglandin E synthase 2)
- PTGES3 (prostaglandin E synthase 3)
- PTGS1 (prostaglandin-endoperoxide synthase 1 (prostaglandin G/H synthase and cyclooxygenase))
- PTGS2 (prostaglandin-endoperoxide synthase 2)
- RBP4 (retinol binding protein 4)
- RDH10 (retinol dehydrogenase 10 (all-trans))
- RDH11 (retinol dehydrogenase 11 (all-trans/9-cis/11-cis))
- RDH14 (retinol dehydrogenase 14 (all-trans/9-cis/11-cis))
- RDH16 (retinol dehydrogenase 16 (all-trans))
- RDH8 (retinol dehydrogenase 8)
- RDH8L2 (retinol dehydrogenase 8 like 2)
- RETSAT (retinol saturase)
- SRD5A2 (steroid 5 alpha-reductase 2)
- TTR (transthyretin)
